Infectious Mononucleosis
Homo sapiens, Harmonizome dataset DisGeNET Gene-Disease Associations

A viral infectious disease that results_in inflammation, located_in pharynx, has_material_basis_in Human herpesvirus 4 and has_symptom fever, has_symptom fatigue, has_symptom lymphadenopathy, and has_symptom splenomegaly. (Human Disease Ontology, DOID_8568)

Link: https://www.disgenet.org/browser/0/1/0/C0021345
Set type: disease
Association: gene-disease associations curated from genetic association studies
Measurement: genetic association by data aggregation from genome-wide association and other genetic association studies

Genes (54):
KIR3DS1, PDLIM7, KLK3, GDNF, NCAM1, PSMB9, IL10, HAVCR2, RAG2, IFNL3, ITGA2B, APCS, RTEL1, CR2, CD79A, IFNG, ERVW-1, CD244, HLA-B, HLA-DRB1, KRT20, GEM, GLUD1, KLRD1, HLA-A,
CCL22, IL16, CRP, SERPINE2, BCL2, CD28, BSND, IL1B, PLAU, KIR3DL1, KLRG1, IL1A, MS4A1, SH2D1A, TNFRSF8, IL6, CDK2, GPT, APOBEC3B, GLUD2, ISG20, FOXP3, AHSG, IL2RA, ARL2BP,
CD19, TNF, RBM45, RAG1
